Factor: Stag1 (STAG1 cohesin complex component)
Organism: Mus musculus
Source: ChIP-Atlas target genes
Method: ChIP-seq peaks within 1 kb of the transcription start site, averaged over public experiments; at most 1,000 genes are listed

Genes ranked by mean peak score (1000):
Tmem270, Trpm3, Ccdc110, Timm22, Snx18, Spata20, Chd9, Dusp13, Dhx8, Mro, Dip2b, Snai1, Mterf1b, Ccdc83, Pds5b, Mical2, Mterf1a, Pou2f2, Ankrd39, Bcl2l1, Faap20, Scnn1g, Cirbp, Ppdpf, Vps18,
Wdr38, Mtnr1a, Ccin, Rprm, Scgb1c1, Gse1, Cdc20b, Hoxc10, Clu, Tmem242, Ttll1, Plcb1, Sik2, Rbm4b, Rbm17, Gdf5, Pxn, Hoxa5, Slc25a45, Ago2, Ptpru, Tgfb3, Bdh2, Snrpe, Sp2,
Lsm11, Cilk1, Rrp9, Parp3, Parm1, Tmcc2, Ephb3, Timcc, Tsen54, Caskin2, Tafa2, Vav2, Apob, Ube2ql1, Tcf7l1, Itga9, Nob1, Kcnh1, Aadat, Ankrd6, Ephb1, B9d1, Tedc1, Inhba, Cdk5rap3,
Bambi, Cfap299, Grik4, Ahcyl1, Tlcd1, Rwdd3, Trappc3, Flnb, Stat6, Cnnm2, 2010003K11Rik, Pop5, Ovca2, Islr2, Irak2, Rcc1, Map4k5, Atl1, Cyp11a1, Gprc5b, Katnbl1, Trappc5, Gm5544, Epb41l4b, Bcl6b,
Epc1, Med23, Slc36a1, Pdzd9, Tshr, Rad51d, Upk2, Ube2q1, Zcwpw2, Azi2, Top1mt, Afmid, Npr1, Megf10, Mgat5b, Bdnf, Amz2, Denr, Mrpl39, Kifc2, Erlin2, Ninj2, Vegfa, Best1, Rac3,
Becn1, Asf1b, Ints14, Pde2a, Atad2b, Mcm5, Npff, Tmem158, Ddx20, Tns1, Rufy4, Ccdc85a, AI413582, Cdh23, Mapk14, Slc6a4, Tph2, Gata3, Cfap97d1, Tnfrsf21, Mycn, Basp1, Syn3, Crybg1, Nyx,
Myo7a, Abca14, Pex10, Fntb, Tafa5, Limk2, Nfkbil1, Atp6v1g2, Kif26a, Pink1, Cstdc2, Nedd4l, Acbd4, Calb2, Ccdc124, Tinf2, Gcc1, Rab32, Spock1, Col1a1, Zfp638, Mafb, Adprhl1, Gm6569, Lhfpl7,
Synm, Gm11100, Tesmin, Pcdhga12, Tfap2c, Asmt, Ddx24, Garem1, Ryr2, Vta1, Rnd3, Farp1, Tmem95, Cd164, Esr2, Dnajc12, Wnt9a, Rtn4rl1, Ngdn, Nog, Pim1, Iscu, Slc39a13, Parl, Pdgfra,
Tmem191, Als2, Mertk, Idnk, Csrp1, Parp11, Col23a1, Wnt7a, Stk11, Ntrk2, Klhdc9, Stra8, Tcp11, Htr1a, Slc2a4, Selenom, Edrf1, Catip, Ror1, Rnf150, Rab37, Gad1, Nrg1, Atp6v0d1, Dtx4,
Sh3glb1, Rai1, Chct1, Lsr, Fam187b, Adra1b, Plcd3, Trpm5, Spag1, Gnptab, Fcor, Pfn4, Pafah2, Dusp23, Ndufaf6, Dact3, Adra2b, Cnmd, Rab27a, Reps1, Phax, Aldh7a1, Flvcr2, Pcdhac1, Tpm1,
Cep85, Slc35b1, Piezo1, Dock5, Tmem14a, Zfp746, Ntrk1, Tmtc2, Fbxo43, Hoxb5, Rhof, Nat8f4, Meak7, Kifc3, Hjurp, A730008H23Rik, Stag1, Fam161a, Rab3il1, Alpl, Sorcs2, Radil, Lif, Ap4e1, Ppfia4,
Zfp319, Usb1, Arl4a, Epb41l4a, Mettl21a, Cemip, Efnb1, Dop1a, Hsd17b6, Tmem220, Fgf15, Rnf43, Cep135, Pdxdc1, Mpv17l, Sdk1, Gm8439, Pax2, Gabra5, Rpl18a, Lyzl6, Nr1h3, Dpep2, Rerg, Spata33,
Chmp1a, Tagln, Sh3rf3, Cyhr1, Cd276, Msantd1, Olfml3, Gadd45b, Senp3, Gypa, Suox, Nme1, Grm8, Uqcrc1, Cbln2, Pfkfb3, Oasl1, Adra2a, Tbc1d9b, Dand5, Ppm1j, Mrpl17, Erap1, Tmem106c, Nceh1,
L3mbtl3, Casp2, Hook2, Necab2, Wbp2, Lig4, Traf5, Lix1, Rhou, Cntnap3, Tomm5, Kmt2b, Or2c1, Afap1l2, Ramp1, Ush1g, Otop2, Lactbl1, Uqcc2, Psg16, Asb4, Mlf2, Pcdhgb8, Zfp345, Ndufv1,
Gdnf, Tesk1, Poc1a, Ephb6, Slc12a9, Gng8, Bmp1, Zfta, Aipl1, Otos, Hcn1, Mettl2, Dcdc5, Rapgef1, Gm3336, Nectin1, Ehd2, M6pr, Zbtb45, Pou2f1, Tcf7l2, Mllt1, Socs2, Tnfaip3, Csf3,
Apbb2, Lpin3, Galt, Thbs1, Lrrc71, Hic1, Kcnk13, Asb16, Sufu, Srgap1, Jagn1, Apmap, Lacc1, Ccdc122, Zfp54, Tk1, Actr1a, Col6a2, Ntn5, Adra1d, Atp5f1d, Slc43a2, Rgs20, Oma1, Tlr2,
Man2b2, Bms1, Mcidas, Tent5b, Ddx47, A630001G21Rik, Cfap100, Cryzl2, Usp44, Abt1, Rtca, Haus4, Rusc1, Nrtn, Cdk9, Idh1, Prickle4, Frs3, Mrps14, Gm10634, Pgam5, Sulf2, Mtcl2, Setmar, Haspin,
Pcdhgb7, Cep70, Deptor, Kcnj6, Rxfp3, Alkbh7, Flrt3, Nectin2, Elf3, Mical3, Scn3a, Coq2, Nme8, Ccdc88c, Mapkapk3, Cpe, Slc2a1, A830018L16Rik, Ror2, Pts, St8sia1, Astl, Lgr6, Psmd11, 4921528I07Rik,
Drd1, Cdk17, Efnb2, Cdc42ep2, Stag2, Psmc4, Prep, Drc12, Rpp30, Abca1, Dkk4, Calhm5, Csmd3, Tsfm, Fimp1, Cntfr, Wdr18, Fgf18, Fam171a1, Faf2, Mc5r, Ap1m2, Foxs1, Lgi4, Ltb4r2,
Hoxc5, Insrr, Dpp6, Samd9l, Dtwd2, Itih1, Ppard, Rrs1, Tonsl, Suds3, Garem2, Thumpd2, C2cd4b, Pkn3, Dlk2, Fam171a2, Adamts17, Nudt17, Pcdhgb6, Glipr1l3, Igfbp3, Eid2b, Sgk1, Scara5, Trim65,
Egr2, Vezt, Fgd6, Wnt11, Lrrk1, C1s1, Gstm6, Socs1, Pdrg1, Rae1, Tmprss9, Btbd16, Syt17, Dhcr7, Kctd15, Atxn3, Cbfa2t3, Vps36, Dmtn, Ptgfr, Slc26a8, Gm38396, Dynlt5, Bcl11a, Chrm5,
Gins4, Pold1, Adam19, Trib3, Pex7, Cr1l, Endov, Ptpn2, Gucy2g, Kctd16, Tmem170, Coa7, Tsc22d1, Ptpre, N4bp2l2, Zfp97, Gnas, Pafah1b3, Ube2l6, Sirt7, Tnfaip8l2, Gucy1a2, Nme6, Plekhb1, Hspb9,
Alkbh4, Hoxd10, Comtd1, Cep120, Zfp786, Smc3, Plekho2, Gm3667, Nkain2, Setbp1, Or2ad1, Lrrc24, Fbxl22, Plec, Fbxo7, 1600014C10Rik, Ccdc126, Zfp868, Lrig2, Saa3, Alcam, Ankrd44, Mroh3, Ect2l, Grin2b,
Slc35e4, Gstm1, Fgfr2, Abhd13, Gh, C030006K11Rik, Dnah7a, Glt6d2, Sik3, Pafah1b2, Cpeb1, Nphp3, Uggt2, Synj2, Zswim7, Ttc19, Nxn, Zfp74, Rnasel, Borcs5, Ptprm, Cyren, Taf1c, Vps35l, Pex5,
Lrfn2, Sdc2, Adprs, Dctpp1, Med11, Tfap2a, Plxdc1, Ndufaf4, Fem1a, Tbc1d7, Pepf, Mest, Nbn, Matn2, Fam220a, Mmaa, Carmil2, Eml1, Nrxn2, Adam32, Plekhg2, Atg16l1, Npy1r, Kctd18, Utp6,
Socs3, Cyp21a1, Ltbp1, Gnpda1, Slc16a11, Adam12, Diras2, Relt, Hs3st1, Pcdhga11, Def6, Ascl5, Lingo1, Gfi1b, Gadd45g, Rsad1, Trappc3l, Rbm15b, Ccdc42, Spry1, Pla2g1b, Sh3bp5, Miso1, Ppp2cb, Stmp1,
Xtbd1, Hs1bp3, Tent5d, Chmp1b2, Steap1, Ca2, 5730507C01Rik, Slc7a7, Prnd, Fam178b, Pgcka1, Alms1, Acaa1b, Elfn1, Catsperz, Vgll4, Zfp788, Nxnl2, B3gat2, Gpx8, Cep164, Tpgs1, Camk1d, Tnni2, Nppc,
Ahcyl2, Nit2, Col27a1, Slc6a19, Slc12a5, Cfap77, Ctdsp1, Sema5b, Cblc, Atp8b5, Gbp3, Ttc21b, Tmed4, Asb6, Ankle1, Rbmxl2, Bbs10, Pcp4, Tal2, Usp50, Tctn3, Entpd1, Ing5, Creg2, Trmu,
Wrap53, Trp53, Enc1, Apol7a, Kcnip2, Zbp1, Glod5, Ttll6, Hapln2, Mex3b, Fabp12, Amigo3, Trpv2, Plk2, Cenpx, Gtf2h2, Il7, Pigc, 4930558K02Rik, H4c11, Rubcnl, Mogs, Lrrn3, Grk5, Has2,
Sema6b, Krabd5, Ccny, Asap2, Rbis, Ltbp2, Spns1, Snapin, Mnd1, Nifk, Itgbl1, Igfbp7, Cimip5, Chrdl2, Dapk2, Icam4, Slc22a23, Med13, Snapc5, Jun, Lrrc45, B3galnt1, Armc5, Zfp696, Rev1,
Cyb561, Dlgap4, Prss57, Rgs9, Crem, Rpl7l1, Trim69, Bcl6, Polr3e, Plp1, Mlst8, Prcp, Ddias, Apba1, Zpbp, Rtl9, Zfp469, Lrrc8c, Fitm2, Kcng2, Mmp17, Dock3, Ctcf, Rfc2, Eva1c,
Gli1, Ntm, Bhlhe40, Neto2, Rbm48, Pex1, Snai2, Irak1, Pik3r5, Jag1, Fmnl3, Cdk6, Meltf, Zfp704, Gli2, Vps4a, Myrf, Zzz3, Fbxo47, Elof1, Nuf2, Cntrl, Lsm2, Tyw3, Cryz,
Stk32b, Sik1, Inka1, Nat8, Sbk2, Mc3r, Usp42, Rasl2-9, Gtsf1l, Gm29825, Tmem178b, Plxna1, Mycl, Vcf2, Myog, Atxn7l1, Myo1h, Pmm1, Ndufa6, Tmem200a, Pip5kl1, Csk, Oxct1, Hsd3b7, F3,
Adrm1, Abcb4, Zfp637, Ankrd2, Elmo1, Col14a1, Cemip2, Psg19, Marveld3, Ndufs8, Hsd17b14, Carmil1, Nckipsd, Fam222a, Tsc22d3, Cutc, Cox15, Rrp1, Yjefn3, Ift38, 1700037C18Rik, Upf3a, Prss48, Slc9a4, Usp2,
Ntf3, Zfp882, Cdh22, Nudt15, Zfp595, Decr2, Fermt3, Fhod3, Adap1, Cenpb, Ehd3, Megf8, C1rb, Atg101, Sgce, Peg10, Myo1d, Inhbe, Zfp251, Ythdc2, Dsel, C1qc, Cgnl1, Itga4, Minpp1,
Fzd8, Stox1, Bok, Pcid2, Cul4a, Echdc2, Zfp729a, Camk2d, Slc6a8, Mecom, Scai, Pcbd2, Vwa8, Ap5s1, Entpd6, C1s2, Fndc1, Taf15, Amh, Pde5a, Eomes, Catsperq, Eif3f, Asnsd1, Asdurf,
Sh3pxd2a, Myof, Ciao3, Cyp46a1, Gcnt1, Zfp282, Nemp1, Tex22, Coro2a, Adamts15, Pigyl, Pdlim7, Coil, Grk2, S100a3, Apobec3, Fam241b, Tyro3, Unc45a, Chd1l, Gatad1, Ap5b1, Znrf1, Prodh2, Pdzd2,
Atp2c1, Iqgap2, Fut7, Sec24c, Irs1, Smim44, Shb, Dner, Grn, Zfp536, Ddah2, Rnf139, Zc3h15, Abcc5, Frem2, Arhgef17, Egfl7, Clcn4, Setd2, Hebp2, Nfkb2, Sct, Map7, Pcdhgc3, Sema3d,
Wdr41, Hcrt, Gas2l1, Fbxo33, Pcdhga10, Rpl10a, Prdm16, Ppp1r7, Pask, Olig2, Gorasp2, Mrps23, Pear1, Bola3, Edar, Rhoc, Adgrb2, Rbm46, Kirrel2, BC048507, Grin3a, Cdk20, Zfp52, Phkg1, H6pd,
Zfp952, Vps37d, Ess2, Elf5, Snx33, Sack1d, Stim1, Rgcc, Zfp398, Tcerg1l, Mrgpre, Zfyve9, P3h4, Sfi1, Tspan18, Ammecr1l, Golgb1, Cdkn2a, Zfp341, Ankrd68, Adora2a, Ache, Erfe, Npc1, Pcdhgb5
